Relations of Homo sapiens SFTPB in MSigDB transcription factor motif sets, through Pathway Commons

SFTPB has its expression controlled by FOXA1.